positive regulation of motile cilium assembly
Homo sapiens, Gene Ontology annotations

Any process that activates or increases the frequency, rate or extent of motile cilium assembly.

Identifier: GO:1905505
Parent terms: is a positive regulation of cilium assembly; is a regulation of motile cilium assembly
Regulates: positively regulates motile cilium assembly
Aspect: biological process
Evidence codes: IEA electronic annotation; ISS sequence or structural similarity

Genes annotated directly (1):
- ZMYND10 (zinc finger MYND-type containing 10): involved in, ISS; IEA
